Organism: Homo sapiens
Source: Alliance of Genome Resources disease annotations
Evidence codes: IAGP association of genotype and phenotype

Associated genes (3):
- CASP14 (caspase 14): implicated, IAGP
- ERCC2 (ERCC excision repair 2, TFIIH core complex helicase subunit): implicated, IAGP PMID:9195225
- KRT10 (keratin 10): implicated, IAGP

Further genes annotated to more specific terms (23):
- ABCA12 (ATP binding cassette subfamily A member 12)
- ABHD4 (abhydrolase domain containing 4, N-acyl phospholipase B)
- ABHD5 (abhydrolase domain containing 5, lysophosphatidic acid acyltransferase)
- ALOX12B (arachidonate 12-lipoxygenase, 12R type)
- ALOXE3 (arachidonate epidermal lipoxygenase 3)
- CERS3 (ceramide synthase 3)
- CST6 (cystatin E/M)
- CYP4F22 (cytochrome P450 family 4 subfamily F member 22)
- GBA1 (glucosylceramidase beta 1)
- LIPN (lipase family member N)
- NIPAL4 (NIPA like domain containing 4)
- NSDHL (NAD(P) dependent 3-beta-hydroxysteroid dehydrogenase NSDHL)
- PIGA (phosphatidylinositol glycan anchor biosynthesis class A)
- PNPLA1 (patatin like domain 1, omega-hydroxyceramide transacylase)
- PNPLA2 (patatin like domain 2, triacylglycerol lipase)
- PNPLA3 (patatin like domain 3, 1-acylglycerol-3-phosphate O-acyltransferase)
- PNPLA5 (patatin like domain 5, triacylglycerol lipase)
- PRSS8 (serine protease 8)
- SDR9C7 (short chain dehydrogenase/reductase family 9C member 7)
- SPINK5 (serine peptidase inhibitor Kazal type 5)
- ST14 (ST14 transmembrane serine protease matriptase)
- SULT2B1 (sulfotransferase family 2B member 1)
- TGM1 (transglutaminase 1)

Disease: autosomal recessive congenital ichthyosis
An ichthyosis that is characterized by autosomal recessive inheritance and abnormal skin scaling over the whole body due to a defect in keratinization.
Identifier: DOID:0060655
Synonyms: alligator skin; ARCI; congenital ichthyosiform erythroderma; congenital ichthyosiform erythroderma, dry type; congenital ichthyosiform erythrodermas; congenital ichthyosiform erythroderma, wet type
Parent terms: is a autosomal recessive disease; is a physical disorder; is a ichthyosis; is a Genetic Skin Diseases
Child terms with annotated genes: Netherton syndrome (2); Chanarin-Dorfman syndrome (6); autosomal recessive congenital ichthyosis 1 (4); autosomal recessive congenital ichthyosis 2 (1); autosomal recessive congenital ichthyosis 3 (1); autosomal recessive congenital ichthyosis 4A (1); autosomal recessive congenital ichthyosis 4B (4); autosomal recessive congenital ichthyosis 5 (1); autosomal recessive congenital ichthyosis 6 (1); autosomal recessive congenital ichthyosis 8 (1); autosomal recessive congenital ichthyosis 9 (1); autosomal recessive congenital ichthyosis 10 (1); autosomal recessive congenital ichthyosis 11 (1); autosomal recessive congenital ichthyosis 13 (1); autosomal recessive congenital ichthyosis 14 (1); CHILD syndrome (1)
